Organism: Homo sapiens
Source: Human Phenotype Ontology gene annotations

Genes with this phenotype in their diseases (15):
- ALDH1A2 (aldehyde dehydrogenase 1 family member A2): diaphragmatic hernia 4, with cardiovascular defects (OMIM:620025, 1/3)
- FLT4 (fms related receptor tyrosine kinase 4): congenital heart defects, multiple types, 7 (OMIM:618780)
- GDF1 (growth differentiation factor 1): right atrial isomerism (OMIM:208530, 1/5)
- KCNQ2 (potassium voltage-gated channel subfamily Q member 2): Epilepsy of infancy with migrating focal seizures (ORPHA:293181, occasional)
- KCNT1 (potassium sodium-activated channel subfamily T member 1): Epilepsy of infancy with migrating focal seizures (ORPHA:293181, occasional)
- PIGA (phosphatidylinositol glycan anchor biosynthesis class A): Epilepsy of infancy with migrating focal seizures (ORPHA:293181, occasional)
- PKD1L1 (polycystin 1 like 1, transient receptor potential channel interacting): heterotaxy, visceral, 8, autosomal (OMIM:617205, 1/3)
- PLCB1 (phospholipase C beta 1): Epilepsy of infancy with migrating focal seizures (ORPHA:293181, occasional)
- PLXND1 (plexin D1): congenital heart defects, multiple types, 9 (OMIM:620294, 1/6)
- SCN1A (sodium voltage-gated channel alpha subunit 1): Epilepsy of infancy with migrating focal seizures (ORPHA:293181, occasional)
- SCN2A (sodium voltage-gated channel alpha subunit 2): Epilepsy of infancy with migrating focal seizures (ORPHA:293181, occasional)
- SLC12A5 (solute carrier family 12 member 5): Epilepsy of infancy with migrating focal seizures (ORPHA:293181, occasional)
- SLC25A22 (solute carrier family 25 member 22): Epilepsy of infancy with migrating focal seizures (ORPHA:293181, occasional)
- TBC1D24 (TBC1 domain family member 24): Epilepsy of infancy with migrating focal seizures (ORPHA:293181, occasional)
- YY1 (YY1 transcription factor): Gabriele de Vries syndrome (OMIM:617557, 1/8)

Phenotype: Aortopulmonary collateral arteries
Small ectopic arteries or arterial branches that connect the aorta, aortic branches and/or subclavian artery regions directly to the lung parenchyma, usually seen in conjunction with pulmonary atresia, ventricular septal defect (VSD) and/or closed ductus arteriosus.
Identifier: HP:0031834
Parent terms: is a Abnormal aortic morphology
